# TLX3 (T cell leukemia homeobox 3)

Organism: Homo sapiens
Source: ChEA3 tissue library, fibroblast
Content: genes co-expressed with the factor in samples of this tissue

Co-expressed genes (300):
GS1-410F4.5, BOD1P1, B3GNT3, ZNF734P, RP11-788M5.3, TAB3P1, POTEB, IPPKP1, ELOCP3, RP11-97C18.1, KRT87P, ZFYVE9P1, PIGUP1, SMARCE1P3, FCF1P10, KRT18P32, RP11-1094M14.8, AC010894.4, EEF1A2, RP11-420K14.1, CTD-2647E9.1, KRT18P66, PRPH, TOMM20P1, PMS2P11,
SDR16C5, CPS1, ECEL1, ERP29P1, PA2G4P1, ALPP, TMEM139, MTHFD2P5, DUSP9, ALPI, AK6P2, MAGEA1, RP11-626A5.2, CT47A12, PRSS21, PRSS56, GIPC3, CHCHD3P3, RPL7P48, NPM1P45, PAICSP2, RP11-433O3.1, CLIC4P2, NKX2-8, CT45A1,
FOLR1, CT83, MTARC1, RP11-341D18.5, HMGA1P8, HNRNPA1P18, PDE2A, KRT18P25, LPL, GLP2R, HNRNPA1P57, RP11-546B8.6, SLC25A24P1, KRT8P44, MAOB, MSLN, RAB9BP1, RASGEF1C, RP11-697N18.2, IL9RP3, RP3-406A7.5, CT45A5, CTC-295J13.3, GAGE2E, IGHV1OR15-4,
RP11-361C13.1, SPTLC1P1, CT45A6, NOS2, AC016717.1, ACTL8, RP11-671E7.1, GAGE12J, TMX2-CTNND1, SAGE1, LINC03040, HNRNPA1P39, LMTK1, BMP5, KIF12, XRCC6P4, CT45A3, KLRC3, KCNQ1, MISP, MIX23P1, XK, TRGC2, BTF3L4P4, RP11-430L17.1,
GAGE12H, HMX1, CYP4F34P, HSPA9P1, ASCL2, FBXL16, KLRC2, CT45A10, GDA, TRGC1, MYL6P5, TBL1Y, HNRNPA1P28, DLX4, CTD-3233P19.7, RP11-110J1.2, CIR1P1, RP11-752P2.2, KRT18P44, AC002069.5, SETSIP, SNRPGP2, HS6ST2, CHST13, RP11-175P19.2,
C11orf86, LHX2, ALPG, TPD52, THAP12P8, SLC27A2, PFDN6, RHOV, WNT10B, H2AC18, SLC12A3, TTL, CFAP251, AC024937.4, PGAM1P10, S100P, UBE2NP1, SLC4A1, NBPF6, GAGE2A, RPS26P8, XAGE2, FTH1P21, XRCC6P2, NSUN2,
SHISA8, NUP210, GSC2, BANF1P3, NXPH4, MAGEA6, VDAC1P6, UNC93B5, RPL7A, SUMO2P17, CTD-2587H24.4, AC006539.2, CNTNAP4, CCT5, SCARB1, HSP90AB3P, FOXA1, BTLA, AD000091.3, AC073310.4, RP11-815J4.7, HIGD1AP1, OLR1, ALG1L5P, PIK3C2B,
RPS27P29, RP11-277B15.1, PHB1P7, H2BP2, OGDH, SLC25A5P8, TRIM10, JAG2, FEM1A, RP11-584P21.4, MKRN4P, ZNF831, RP1-308E4.1, RTN4RL2, GPR156, RP11-392E22.5, RPL23P11, FOXN4, RP11-64K12.1, CTBP2P5, MBNL3, USH1C, LONRF3, HPD, AC138645.2,
AC002075.4, KRT18P36, HSPD1P10, TIGD3, RP11-707G14.8, ASS1, PRPF19, SNURF, THRAP3P1, MESTP3, RAP1GAP, HOXC13, EEF1A1P16, RP11-447L10.1, SLC7A5, UNC13D, BTF3P10, C1QL4, RP11-335F8.2, HELT, HNRNPA3P13, RP11-613E4.5, RPS10-NUDT3, PRDX2, KRT8P49,
AC138744.2, DACT2, GAPDHP60, CEBPA, RP11-325P15.2, AC005822.1, KLRC4-KLRK1, HSP90B3P, KRT18P9, RP11-330H6.5, GARIN5A, RNPS1P1, EFTUD2, MFSD12, RP11-193H5.2, RP11-305F5.2, WNT6, RPL12P33, RP11-159H22.1, RPS6KA1, RPL13P2, SDHA, STOX1, SMKR1, EEF1A1P32,
KRT18P8, MANEAL, RANP6, CADM4, AQP3, RP11-953B20.2, KRT8P8, STXBP2, NUP188, CIMIP2C, ALDH5A1, PDE3A, BPIFA2, RP11-643G16.4, AHCYP4, EVPLL, CTD-2063L20.1, PPDPFL, RP11-55K22.2, RP11-50D9.4, AC136289.1, ZNF493, AC090498.1, HLA-K, EIF4A1P5,
RP11-403B2.10, NAP1L4P3, CTD-2347I17.1, CKB, RP11-603J24.7, RP11-468E2.6, MYOM2, PDIA3P1, ABBA01000934.1, RNF5P1, MCM3, SUMO1P4, RP11-501C14.9, IBA57, TNNC1, ABCC2, NIFKP1, RP11-386I14.3, RP11-307E17.11, YPEL5P3, RASIP1, KIF4B, GCGR, HNRNPA3P3, TDRD10
